Organism: Bos taurus
Source: Gene Ontology annotations
Aspect: biological process
Evidence codes: IEA electronic annotation

Genes annotated directly (1):
- ZHX2 (zinc fingers and homeoboxes 2): involved in, IEA

GO term: retinal bipolar neuron differentiation
The process in which a relatively unspecialized cell acquires specialized features of a bipolar cell, the last neuron to be generated in the retina.
Identifier: GO:0060040
Parent terms: is a glutamatergic neuron differentiation; part of neural retina development; part of retina morphogenesis in camera-type eye
